Organism: Homo sapiens
Source: Harmonizome dataset GEO Signatures of Differentially Expressed Genes for Diseases
Set type: disease perturbation
Association: gene-disease associations by differential expression of gene following disease perturbation
Measurement: gene expression by microarray

Increased expression (300):
EIF2AK1, TMEM141, AP2M1, SCCPDH, UBC, SDHB, AHCYL1, COX15, THRAP3, HIGD2A, BCAS3, RETSAT, ATP5PD, PPME1, FTH1, NFRKB, SETD4, CLP1, PAIP2, COMMD3, SRI, PARK7, PRPSAP1, KRCC1, RBM4B,
COX16, TMEM43, ZNF22, IFI35, PEX12, KAT5, ATP5MC3, DNAJC12, SP1, PDCD7, NIT1, COPS9, DLG3, ZSWIM7, RNF14, HERC3, XPR1, NUB1, ATP5F1C, TRAPPC9, ATP6V1G1, MFSD6, MKRN1, CDK20, SLC25A4,
YEATS2, TMA7, SRP19, NDUFS4, PIGO, THNSL2, COA8, UBE2A, RXYLT1, COLGALT1, PARP10, CIAO1, EHBP1, DMAC2L, PIK3R4, ARPC5L, MTX1, RNF167, AKIP1, DESI2, COASY, SMARCD2, GBA1, HEXB, UFC1,
SOD1, DCTN3, ZNF580, KLHDC2, PRKCSH, ATP5MF, CR1L, NDUFC1, UROD, SECISBP2, TRIM41, TMEM50A, TYW5, SLC25A12, CMBL, GOLGA7, MED6, TMCO6, AP3S2, MSRB2, DNAJC8, ENKD1, NDFIP1, PARP2, NDUFB11,
POGZ, SAP30L, CNP, PSMF1, TRAP1, UQCRFS1, TPT1, AP3D1, HMG20B, ZDHHC16, IFT43, RAF1, LAMTOR2, FBXO25, EIF2B2, CHMP5, HACL1, INSIG2, CHD4, GPAT4, FBXW4, LANCL1, DTX3L, RABGGTA, SPATA6,
LYRM1, TMEM216, MARK3, PSENEN, BBS9, ASCC1, SHARPIN, TAB2, ASB8, KMT5C, PTGR3, PDE7A, IRF1, DCAKD, TXNRD2, TADA3, ING4, NECAP2, B3GNT1, POLDIP3, NAPG, MANBAL, HSPE1, RPL21, CENPV,
MED1, REXO1, MAGEE1, EI24, UQCRQ, UBXN1, PRKCD, NDUFAF3, SLC22A15, ACTR1A, CBFA2T2, SCAF4, MRPL15, KHSRP, ZNF524, TIMM23, CALCOCO1, PUM1, ALKBH3, NUP62, COX19, COX18, TIMM21, PAF1, FLOT1,
RNF111, NOSIP, MSL1, CBY1, GLO1, PAN3, DNAL4, ECH1, AUH, PPP3R1, RAB6A, NUDT14, RNASEH2B, NAB1, MYG1, PPA2, CCNQ, CELSR2, PPIA, TMUB2, TM2D3, ACOT13, ZFHX4, CGRRF1, USP7,
HTT, MINDY1, TSEN15, XPO7, DHX16, PDCD6, HDAC3, MTFMT, IMP4, PGM2, VAPA, LRRC57, PIGC, AP2S1, ABT1, MAFG, EYA3, CNOT8, CHURC1, NDUFA9, VPS26A, GAPDH, GATAD1, COPZ1, TBCD,
RPRM, DPAGT1, POLB, INPP1, MINPP1, FAHD2B, CHCHD2, CIB2, TATDN2, EIF4H, ANKRD46, SAMD4B, ATG3, FOCAD, TIAL1, ARPC3, GPR107, ARL6, NDUFB4, MTMR3, UBL7, SHROOM2, PPP3CA, EAPP, SIKE1,
AGPAT5, LRPAP1, ANK1, SLC25A11, SLC44A1, SDHD, RAB3GAP2, PABPC1, TIMM22, MRPL16, CEP44, HMBS, TMBIM4, FBXW5, COX7B, RERE, PDHB, ZC3HC1, PAFAH1B3, C12orf57, TMX2, CTNNA1, CTNND1, TCAF2, ATP6V0A1,
SNX19, STAU1, ADIPOR1, PRR14, PSMB1, UBE2J2, NOP53, DOLK, FIBP, SMG9, PCMTD2, UBE2L6, BCDIN3D, EDF1, PTK2, HEXIM2, C2CD2, CLNS1A, SLC9A6, NPR1, AKIRIN2, PHB2, ATRAID, RPL19, TMEM126B

Decreased expression (300):
COPA, SUCLG1, ARL8B, GARS1, ACTR5, ATP6V1A, RAB1A, JKAMP, ZNF652, DDI2, TAGLN2, NOL12, ABI1, PPFIA1, AZIN1, CHKA, P4HB, RAB22A, AMBP, NUP98, TRAIP, NPLOC4, KANK1, PAFAH1B2, CDC50A,
C1QBP, DAZAP2, DNAJA3, MTOR, INO80C, REXO4, EIF4G2, EIF5A, HCFC1R1, EIF3D, TOMM40, TSPAN5, AKR1A1, PPP1R7, SAR1A, INTS5, DGKD, VPS26C, MPST, XPO6, MAN1B1, SH3BGRL3, GRIP1, EDEM2, VCP,
NUP58, CEP78, SLC45A4, WDR43, TESK1, ANKRD28, ARMC5, EIF2B1, DDX24, TRIM35, GSTM4, TUBA4A, TSN, PDIA3, ARHGDIA, SLC66A2, NRCAM, ABR, KIFC3, NCKAP1, HSPBP1, SLC35C1, COPG2, SCYL1, APMAP,
RSRC1, CYB5B, MIF, PSMD3, SURF4, WBP1L, TSR2, HNRNPAB, CALR, RPS15A, FBLIM1, DDX31, FOXA3, CHMP7, UBIAD1, SYAP1, GLIS2, PRMT5, PTGES3, MRPL38, FHDC1, MARS2, SELENOS, ARFIP1, ELP1,
ALG2, TMPO, ARCN1, PTBP1, FAM114A1, CASK, UBP1, UBQLN4, PPAN, CTU2, UBL3, NSF, TOX4, SLC35A4, LSM12, THOC6, NPDC1, PLEKHF2, FNDC3B, INTS10, FAM20C, CHCHD4, MAT2A, MBD3, PHB1,
PGBD5, IL6ST, PDLIM1, PBLD, MED17, TMEM214, ELOVL5, SUV39H1, PNN, ARPC1B, CFL2, PARVB, PPP2R1B, SDHC, KIF12, TCF19, TRAF7, FAM120A, PDIA4, ANAPC1, CINP, IPO5, TXNDC11, THAP12, MEAF6,
PYCR2, CPSF4, INTS3, PICALM, ITPR1, LMF1, ESAM, HDAC2, PSMD2, GRIK5, KTI12, CDC42SE2, PHRF1, CKS1B, SHMT1, GTF2A2, GORASP2, SMYD2, TUBGCP4, GRB2, CUL3, DCAF11, PDZK1IP1, EEF1G, CDR2,
CALU, NFYA, ALG12, SEC61A1, PIN1, DDX49, ELOA, M6PR, BET1L, CTNNBL1, DCK, THUMPD2, SYNGR2, TAF5L, AKT1, IMPA2, PPP1R14B, NR2C2AP, KLF9, STRBP, SCAMP4, RALA, PSMD1, BAG5, PDE4DIP,
GJD2, EFHD2, SLC4A2, SEC23B, SNU13, CHGA, PLEKHG3, SEPHS1, LAD1, RAP1GAP, ARPC2, COP1, ARFGAP1, TRIP13, XIAP, PRKAR1B, ISYNA1, FKBP1A, EMD, SPTLC2, SHKBP1, SGF29, NEU1, RIMBP2, DENND10,
CTDNEP1, RYK, ING1, COA3, ARAP1, SPRYD3, ANKRD54, SLC25A3, NARS1, PTPN18, DDB1, MAGI3, ATP13A1, TBC1D25, ZFP36L2, ALS2, GPSM2, SCRIB, CD81, MPI, GTF3A, PDE3B, TCTA, CAB39, RAVER1,
KRT18, ARHGAP1, RPS6KA4, PDPK1, RTN4RL1, PABPC4, HDLBP, GCH1, GATA3, TSPAN9, NUCB1, PIP4K2C, TRAPPC5, KDELR1, CCDC12, USPL1, RAB35, PTPRM, UBQLN1, WDFY3, RABIF, HAPLN4, GABARAP, CHPF, GOLPH3,
SLC39A7, PELO, PTP4A2, PFN1, MFSD2A, CNOT9, CAPZB, RAB3D, UBE2V1, CDH23, EPM2AIP1, PPP1R12C, ATP6V0C, RPL13A, ETF1, APPBP2, GRINA, NTMT1, TSTD2, KIF2A, MCRS1, PI4KA, SEC13, DOT1L, LSM2

Gene list: Type 2 diabetes mellitus_Endocrine Pancreas - Islet Cell of Langerhans - Beta Cell (MMHCC)_GSE6428
Study: GSE6428
Link: http://www.ncbi.nlm.nih.gov/geo/query/acc.cgi?acc=GSE6428
